Organism: Danio rerio
Source: Alliance of Genome Resources curated wild-type expression
Aspect: zebrafish anatomy

Genes expressed here (9):
- actn3b (actinin alpha 3b): (Larval:Day 4, RNA in situ) PMID:19842183
- myog (myogenin): (Hatching:Long-pec, RNA in situ) PMID:21288905
- smyhc2 (slow myosin heavy chain 2): (Larval:Day 4, RNA in situ) PMID:18480160
- actn3a (actinin alpha 3a): (Larval:Day 4, RNA in situ) PMID:19842183
- six1b (SIX homeobox 1b): (Larval:Protruding-mouth, RNA in situ) PMID:19409884
- myf5 (myogenic factor 5): (Larval:Protruding-mouth, RNA in situ) PMID:19409884
- unc45b (unc-45 myosin chaperone B): (Larval:Protruding-mouth, RNA in situ) PMID:17586488
- popdc2 (popeye domain cAMP effector 2): (Larval:Protruding-mouth, RNA in situ) PMID:22290329
- myod1 (myogenic differentiation 1): (Hatching:Long-pec, RNA in situ) PMID:10985854

Structure: ventral transverse
Ventral branchial muscle that runs diagonally from near the horizontal midline at the caudal end caudal to the ventral side at the  rostral end. The ventral transverse muscles are paired and there is a pair in each branchial arch.
Identifier: ZFA:0000608
Synonyms: transverse ventralis; transversus ventralis
Parent terms: is a branchial muscle
